Organism: Homo sapiens
Source: Harmonizome dataset PFOCR Pathway Figure Associations 2024
Set type: pathway
Association: protein-pathway associations extracted from figures in published literature
Measurement: association by literature curation

Genes (9):
- BAX (BCL2 associated X, apoptosis regulator)
- BCL2 (BCL2 apoptosis regulator)
- BCR (BCR activator of RhoGEF and GTPase)
- BLNK (B cell linker)
- BTK (Bruton tyrosine kinase)
- LYN (LYN proto-oncogene, Src family tyrosine kinase)
- MTOR (mechanistic target of rapamycin kinase)
- PLCG2 (phospholipase C gamma 2)
- SYK (spleen associated tyrosine kinase)

Gene set: PMC11130833__F1
Molecular activity of BTK- and BCL2- inhibitors in CLL (Pathway Figure Optical Character Recognition, )
Study: PMC11130833
Link: https://pfocr.wikipathways.org/figures/PMC11130833__F1.html
